Organism: Canis lupus familiaris
Source: Gene Ontology annotations
Aspect: biological process
Evidence codes: IBA biological aspect of ancestor; IEA electronic annotation

Genes annotated directly (3):
- ATP6AP2 (ATPase H+ transporting accessory protein 2): involved in, IEA
- CPA3 (carboxypeptidase A3): involved in, IEA
- PRCP (prolylcarboxypeptidase): involved in, IEA

Genes annotated directly: involved in, IBA; IEA (5):
REN, ACE, ACE2, ENPEP, ANPEP

GO term: angiotensin maturation
The process leading to the attainment of the full functional capacity of angiotensin by conversion of angiotensinogen into mature angiotensin in the blood.
Identifier: GO:0002003
Parent terms: is a peptide hormone processing; part of regulation of angiotensin levels in blood
